Organism: Homo sapiens
Source: CellMarker 2.0
Tissue: Lung
Condition: normal

Marker genes (1):
- ASCL1 (achaete-scute family bHLH transcription factor 1): experiment (PMID 34458011)

Cell type: Pulmonary neuroendocrine cell, Lung
Papers: Lentiviral vectors transduce lung stem cells without disrupting plasticity. Molecular therapy. Nucleic acids 2021 (PMID 34458011)
